# cardiac vascular smooth muscle cell development

Organism: Macaca mulatta
Source: Gene Ontology annotations
Aspect: biological process
Evidence codes: IEA electronic annotation

The process whose specific outcome is the progression of a cardiac vascular smooth muscle cell over time, from its formation to the mature state.

Genes annotated directly (1):
- NOTCH1 (notch receptor 1): involved in, IEA

Identifier: GO:0060948
Synonyms: heart vascular smooth muscle cell development
Parent terms: is a cardiac cell development; is a vascular associated smooth muscle cell development; part of cardiac vascular smooth muscle cell differentiation
